# Coronary Aneurysm

Organism: Homo sapiens
Source: DisGeNET, all sources
Class: Disease or Syndrome

Score 0.3 or more (3):
ITPKC, GJA1, MICA

Score 0.1 to 0.3 (15):
- KCNN2 (potassium calcium-activated channel subfamily N member 2)
- LDLR (low density lipoprotein receptor)
- APOB (apolipoprotein B)
- PTPN11 (protein tyrosine phosphatase non-receptor type 11)
- NEBL (nebulette)
- SETBP1 (SET binding protein 1)
- LDLRAP1 (low density lipoprotein receptor adaptor protein 1)
- ABCG5 (ATP binding cassette subfamily G member 5)
- ABCG8 (ATP binding cassette subfamily G member 8)
- FHAD1 (forkhead associated phosphopeptide binding domain 1)
- ZNF618 (zinc finger protein 618)
- MESP2 (mesoderm posterior bHLH transcription factor 2)
- PCSK9 (proprotein convertase subtilisin/kexin type 9)
- MDGA1 (MAM domain containing glycosylphosphatidylinositol anchor 1)
- FHAD1-AS1 (FHAD1 antisense RNA 1)

Score below 0.1, mostly text-mined (57):
- ACE (angiotensin I converting enzyme)
- ALB (albumin)
- CRP (C-reactive protein)
- IL2 (interleukin 2)
- IL6 (interleukin 6)
- IL10 (interleukin 10)
- MMP3 (matrix metallopeptidase 3)
- MMP9 (matrix metallopeptidase 9)
- AGT (angiotensinogen)
- CAD (carbamoyl-phosphate synthetase 2, aspartate transcarbamylase, and dihydroorotase)
- CD40 (CD40 molecule)
- CD40LG (CD40 ligand)
- CCR5 (C-C motif chemokine receptor 5)
- EDN1 (endothelin 1)
- HLA-B (major histocompatibility complex, class I, B)
- HLA-DOA (major histocompatibility complex, class II, DO alpha)
- HLA-E (major histocompatibility complex, class I, E)
- IL4 (interleukin 4)
- IL17A (interleukin 17A)
- ITPR3 (inositol 1,4,5-trisphosphate receptor type 3)
- KCNH1 (potassium voltage-gated channel subfamily H member 1)
- LTA (lymphotoxin alpha)
- SMAD3 (SMAD family member 3)
- MBL2 (mannose binding lectin 2)
- MICB (MHC class I polypeptide-related sequence B)
- MMP2 (matrix metallopeptidase 2)
- MMP12 (matrix metallopeptidase 12)
- NOS3 (nitric oxide synthase 3)
- SERPINE1 (serpin family E member 1)
- PLCB4 (phospholipase C beta 4)
- SRGN (serglycin)
- PRKD1 (protein kinase D1)
- REN (renin)
- S100A8 (S100 calcium binding protein A8)
- CCL2 (C-C motif chemokine ligand 2)
- CCL17 (C-C motif chemokine ligand 17)
- SLC5A5 (solute carrier family 5 member 5)
- SOS1 (SOS Ras/Rac guanine nucleotide exchange factor 1)
- SRC (SRC proto-oncogene, non-receptor tyrosine kinase)
- SULT1E1 (sulfotransferase family 1E member 1)
- TBXA2R (thromboxane A2 receptor)
- THBD (thrombomodulin)
- TNF (tumor necrosis factor)
- VWF (von Willebrand factor)
- NCOA1 (nuclear receptor coactivator 1)
- TLR6 (toll like receptor 6)
- PLCB1 (phospholipase C beta 1)
- PLA2G15 (phospholipase A2 group XV)
- ACSS2 (acyl-CoA synthetase short chain family member 2)
- P2RY12 (purinergic receptor P2Y12)
- ACCS (1-aminocyclopropane-1-carboxylate synthase homolog (inactive))
- GRIN3A (glutamate ionotropic receptor NMDA type subunit 3A)
- PEAR1 (platelet endothelial aggregation receptor 1)
- ENHO (energy homeostasis associated)
- MIRLET7I (microRNA let-7i)
- TIFAB (TIFA inhibitor)
- CCR2 (C-C motif chemokine receptor 2)

UMLS: C0010051
